cGMP transport
Canis lupus familiaris, Gene Ontology annotations

The directed movement of cyclic GMP (cGMP), into, out of or within a cell.

Identifier: GO:0070731
Synonyms: cyclic GMP transport
Parent terms: is a guanine nucleotide transport; is a purine ribonucleotide transport; is a cyclic nucleotide transport
Aspect: biological process
Evidence codes: IEA electronic annotation

Genes annotated directly (1):
- ABCC5 (ATP binding cassette subfamily C member 5): involved in, IEA
